GO term: snRNA metabolic process
Species: Mus musculus
Database: Gene Ontology annotations
Description: The chemical reactions and pathways involving snRNA, small nuclear RNA, any of various low-molecular-mass RNA molecules found in the eukaryotic nucleus as components of the small nuclear ribonucleoprotein.
Identifier: GO:0016073
Synonyms: snRNA metabolism
Parent terms: is a RNA metabolic process
Child terms with annotated genes: snRNA transcription (14); snRNA catabolic process (3); snRNA processing (34)
Aspect: biological process
Evidence codes: IEA electronic annotation; ISO sequence orthology; ISS sequence or structural similarity

Genes annotated directly (1):
- Mepce (methylphosphate capping enzyme): involved in, ISS; IEA; ISO

Further genes annotated to more specific terms (50):
Dkc1, Ell, Ell2, Ell3, Exosc10, Exosc2, Exosc3, Exosc4, Exosc5, Exosc6, Exosc7, Exosc8, Exosc9, Fto, Ice1, Ice2, Ints1, Ints10, Ints11, Ints12, Ints13, Ints14, Ints2, Ints3, Ints4,
Ints5, Ints6, Ints6l, Ints7, Ints8, Ints9, Larp7, Mettl16, Mettl4, Nhp2, Nop10, Polr3b, Rbm7, Rpap2, Snapc1, Snapc2, Snapc3, Snapc4, Snapc5, Toe1, Tut1, Usb1, Uspl1, Zc3h8, Zcchc7
